Organism: Homo sapiens
Source: Human Phenotype Ontology gene annotations

Genes with this phenotype in their diseases (1):
- NAGA (alpha-N-acetylgalactosaminidase): Alpha-N-acetylgalactosaminidase deficiency type 2 (ORPHA:79280, very frequent); alpha-N-acetylgalactosaminidase deficiency type 2 (OMIM:609242)

Phenotype: Telangiectasia of the oral mucosa
Telangiectasia (that is, the presence of small dilated superficial blood vessels) of the oral mucosa.
Identifier: HP:0007428
Synonyms: Angioectasia of the oral mucosa; Angioectasia of the oral mucous membrane; Spider veins of the oral mucosa; Telangiectasia of the oral mucous membrane
Parent terms: is a Oral cavity telangiectasia
